Pathway: 3-hydroxyacyl-CoA dehydrogenase deficiency pathway
Species: Rattus norvegicus
Database: Rat Genome Database Pathway Ontology annotations
Identifier: PW:0001668
Parent terms: is a inborn error of metabolism pathway
Evidence codes: ISO sequence orthology

Genes annotated directly: ISO from SMPDB (8):
Acss3, Echs1, Acaa2, Hsd17b10, Acadl, Hadh, Acads, Acat1
